Organism: Homo sapiens
Source: miEAA, miRTarBase mature

microRNAs (7):
hsa-miR-664a-3p, hsa-miR-486-5p, hsa-miR-587, hsa-miR-21-5p, hsa-miR-21-3p, hsa-miR-4289, hsa-miR-4742-3p

microRNA set: HPGD
